# transition metal ion binding

Organism: Canis lupus familiaris
Source: Gene Ontology annotations
Aspect: molecular function
Further genes annotated only to more specific terms: 916
Evidence codes: IDA direct assay; IEA electronic annotation; ISS sequence or structural similarity

Binding to a transition metal ions; a transition metal is an element whose atom has an incomplete d-subshell of extranuclear electrons, or which gives rise to a cation or cations with an incomplete d-subshell. Transition metals often have more than one valency state. Biologically relevant transition metals include vanadium, manganese, iron, copper, cobalt, nickel, molybdenum and silver.

Genes annotated directly (2):
- PPP1CA (protein phosphatase 1 catalytic subunit alpha): enables, ISS
- BGLAP (bone gamma-carboxyglutamate protein): enables, IDA PMID:8218200

Genes annotated directly: enables, IEA (17):
- A0A8I3PRP9
- ALKBH8 (alkB homolog 8, tRNA methyltransferase)
- APLP1 (amyloid beta precursor like protein 1)
- APLP2 (amyloid beta precursor like protein 2)
- APP (amyloid beta precursor protein)
- CRNN (cornulin)
- FLG (filaggrin)
- LOC119863999
- RPTN (repetin)
- S100A2 (S100 calcium binding protein A2)
- S100A3 (S100 calcium binding protein A3)
- S100A4 (S100 calcium binding protein A4)
- S100G (S100 calcium binding protein G)
- S100P (S100 calcium binding protein P)
- SNTN (sentan, cilia apical structure protein)
- TCHH (trichohyalin)
- TCHHL1 (trichohyalin like 1)

Identifier: GO:0046914
Parent terms: is a metal ion binding
Child terms with annotated genes: iron ion binding (156); copper ion binding (48); zinc ion binding (679); nickel cation binding (4); manganese ion binding (46); molybdenum ion binding (3); mercury ion binding (2); cadmium ion binding (2); cobalt ion binding (1)
